Organism: Homo sapiens
Source: Probes & Drugs

Targets (9):
- KDM4E (lysine demethylase 4E): biochemical pActivity 4.6
- GAA (alpha glucosidase): biochemical pActivity 4.43
- HSD17B10 (hydroxysteroid 17-beta dehydrogenase 10): biochemical pActivity 4.5
- CASP7 (caspase 7): biochemical pActivity 4.8
- LEF: biochemical pActivity 4.9
- HPGD (15-hydroxyprostaglandin dehydrogenase): biochemical pActivity 4.6
- ALDH1A1 (aldehyde dehydrogenase 1 family member A1): biochemical pActivity 4.5
- GLA (galactosidase alpha): biochemical pActivity 4.45
- CASP1 (caspase 1): biochemical pActivity 4.8

Compound: PD229508
